Rho-associated protein kinase (ROCK)
Therapeutic Target Database, successful target

Synonyms: Rho-associated, coiled-coil-containing protein kinase; Rho associated protein kinase

Drugs by highest clinical status
Approved: Ximelegatran (modulator); Netarsudil
Phase 3: Roclatan (modulator)
Phase 2: AR-12286 (modulator); AMA-76 (modulator)
Phase 1/2: Cethrin (modulator); Y-39983 (modulator)
Phase 1: AT13148 (modulator); STM 434 (inhibitor)
Patented: Hexahydro azepinone derivative 1 (inhibitor); Isoquinoline sulfonyl derivative 2 (inhibitor); Isoquinoline derivative 4 (inhibitor); Isoquinoline sulfonamide derivative 2 (inhibitor); Isoquinoline sulfonamide derivative 1 (inhibitor); Isoquinoline sulfonyl derivative 3 (inhibitor); Isoquinoline derivative 5 (inhibitor); Isoquinoline sulfonyl derivative 1 (inhibitor)
